Andersen-Tawil syndrome
Xenopus tropicalis, Alliance of Genome Resources disease annotations

A long QT syndrome that has material basis in autosomal dominant inheritance of a mutation in the KCNJ2 gene which disrupts the rhythm of the heart's lower chambers (ventricular arrhythmia) and results in an unusually small lower jaw (micrognathia), low-set ears, and an abnormal curvature of the fingers called clinodactyly.

Identifier: DOID:0050434
Synonyms: Andersen cardiodysrhythmic periodic paralysis; Andersen cardiodysrythmic periodic paralysis; Andersen syndrome; ATS; long QT syndrome 7; LQT7
Parent terms: is a autosomal dominant disease; is a long QT syndrome
Evidence codes: IEA electronic annotation

Associated genes (1):
- kcnj2 (potassium inwardly rectifying channel subfamily J member 2): implicated via orthology, IEA based on KCNJ2 (Hsa)
